Therapeutic Target Database, clinical trial target

Drugs by highest clinical status
Investigative: (Carboxyhydroxyamino)Ethanoic Acid (inhibitor); (C8-R)-Hydantocidin 5'-Phosphate (inhibitor); (C8-S)-Hydantocidin 5'-Phosphate (inhibitor); 6-O-Phosphoryl Inosine Monophosphate (inhibitor); Hydantocidin-5'-Monophosphate (inhibitor); 6-Cl-IMP (inhibitor); Diphosphate (inhibitor); Inosinic Acid (inhibitor); Guanosine-5'-Diphosphate (inhibitor); 2-Sulfhydryl-Ethanol (inhibitor)

Function: Plays an important role in the salvage pathway for purine nucleotide biosynthesis. Catalyzes the first committed step in the biosynthesis of AMP from IMP.
EC number: EC 6.3.4.4
Class: Carbon-nitrogen ligase
Synonyms: IMP--aspartate ligase; Adenylosuccinate synthase; AdSS; AMPSase
Gene: Malaria Adss
Target: Plasmodium Adenylosuccinate synthetase (Malaria Adss)
